Relations of Homo sapiens EPDR1 in curated interaction databases, through Pathway Commons

EPDR1 interacts with ADAMTSL4 (IntAct/BioGRID) [PMID 32296183]; ADSL (BioGRID) [PMID 33961781]; ARF5 (BioGRID) [PMID 33961781]; ARMCX3 (BioGRID) [PMID 33961781]; ATP10D (BioGRID) [PMID 33961781]; C1orf35 (BioGRID) [PMID 33961781]; C8orf33 (BioGRID) [PMID 33961781]; C9orf40 (BioGRID) [PMID 33961781]; CABP7 (BioGRID) [PMID 33961781]; CCDC69 (BioGRID) [PMID 28514442]; CCP110 (IntAct) [PMID 35709258]; CHRD (BioGRID) [PMID 33961781]; COX5B (BioGRID) [PMID 33961781]; DDX28 (BioGRID) [PMID 33961781]; DUSP14 (BioGRID) [PMID 33961781]; EHMT2 (IntAct/BioGRID) [PMID 32296183]; ELK3 (IntAct/BioGRID) [PMID 35140242]; ENPP7 (IntAct/BioGRID) [PMID 28514442, 33961781]; FBXO2 (BioGRID) [PMID 33961781]; FBXO6 (BioGRID) [PMID 32409323, 33961781]; FGFR3 (BioGRID) [PMID 33961781]; FGFR4 (BioGRID) [PMID 33961781]; GABARAPL1 (IntAct) [PMID 20562859]; GRB14 (BioGRID) [PMID 33961781]; H2AC20 (BioGRID) [PMID 33961781].
EPDR1 interacts with HOXA1 (IntAct/BioGRID) [PMID 32296183]; HSPA8 (BioGRID) [PMID 32687490]; HTRA3 (BioGRID) [PMID 33961781]; IGF2R (BioGRID) [PMID 33961781]; IGFBP6 (IntAct/BioGRID) [PMID 32296183]; IL17RA (BioGRID) [PMID 33961781]; KIF24 (BioGRID) [PMID 33961781]; KLHL2 (IntAct/BioGRID) [PMID 28514442]; KNDC1 (BioGRID) [PMID 33961781]; KRT31 (IntAct/BioGRID) [PMID 32296183]; KRT34 (IntAct/BioGRID) [PMID 32296183]; KRTAP10-8 (IntAct/BioGRID) [PMID 32296183]; KRTAP13-2 (IntAct/BioGRID) [PMID 32296183]; KRTAP4-11 (IntAct/BioGRID) [PMID 32296183]; LARGE2 (BioGRID) [PMID 33961781]; METRNL (BioGRID) [PMID 33961781]; MRPS27 (BioGRID) [PMID 33961781]; MRPS34 (IntAct/BioGRID) [PMID 28514442, 33961781]; NAGA (BioGRID) [PMID 33961781]; NF2 (BioGRID) [PMID 26549023]; OAF (BioGRID) [PMID 33961781]; P3H3 (BioGRID) [PMID 33961781]; P3H4 (BioGRID) [PMID 33961781]; PCDHGC5 (BioGRID) [PMID 33961781]; PCSK6 (BioGRID) [PMID 33961781].
EPDR1 interacts with PLCD3 (BioGRID) [PMID 33961781]; PM20D2 (IntAct/BioGRID) [PMID 32296183]; POC5 (IntAct) [PMID 35709258]; PRR3 (BioGRID) [PMID 33961781]; PRSS12 (BioGRID) [PMID 33961781]; RIPPLY3 (BioGRID) [PMID 33961781]; RNF7 (BioGRID) [PMID 33961781]; RUNDC3A (IntAct/BioGRID) [PMID 28514442, 33961781]; SCGB1D1 (IntAct/BioGRID) [PMID 28514442]; SEMA3C (BioGRID) [PMID 33961781]; SIRPD (IntAct/BioGRID) [PMID 28514442, 33961781]; SOD1 (IntAct/BioGRID) [PMID 29128334]; SQSTM1 (IntAct/BioGRID) [PMID 20562859, 26043024, 30581152]; STN1 (BioGRID) [PMID 33961781]; SUN2 (BioGRID) [PMID 33961781]; TGOLN2 (BioGRID) [PMID 35696571]; THSD4 (BioGRID) [PMID 33961781]; TINAG (IntAct/BioGRID) [PMID 28514442, 33961781]; TLR7 (BioGRID) [PMID 33961781]; TNS2 (IntAct/BioGRID) [PMID 32296183]; TRIP6 (IntAct/BioGRID) [PMID 32296183]; TSHB (IntAct/BioGRID) [PMID 28514442, 33961781]; TTC13 (BioGRID) [PMID 33961781]; UBQLN4 (IntAct/BioGRID/HPRD) [PMID 16713569]; ZNF212 (IntAct/BioGRID) [PMID 28514442, 33961781].